# larval thoracic ventral intersegmental muscle cell

Organism: Drosophila melanogaster
Source: FlyBase phenotype annotations (phenotypic class, or the anatomical structure affected)

Any muscle cell (FBbt:00005074) that is part of some larval thoracic ventral intersegmental muscle (FBbt:00058346).

Genes whose perturbation gives this phenotype (1):
- flw (flapwing): flw<G0172> (larval stage) PMID:23555310

Identifier: FBbt:00000515
Parent terms: is a prothoracic intersegmental muscle cell; part of larval thoracic ventral intersegmental muscle
